Transcription factor: ZNF485 (zinc finger protein 485)
Species: Homo sapiens
Database: ChEA3 tissue library, endocrine glands
Content: genes co-expressed with the factor in samples of this tissue

Co-expressed genes (300):
CTD-2562G15.2, KNOP1P4, HUS1B, HSPA8P15, GTF2F2P1, RPL30P13, RP11-255I10.1, RP11-22B10.3, HNRNPA1P52, RP11-355K23B.1, PRELID3BP6, OR10R1P, RP11-248E9.7, RNPS1P1, BIRC8, LA16C-349E11.1, RP11-318G8.2, NDUFB1P2, SUMO2P10, KRT18P58, RPS5P3, OR52R1, CTD-2538A21.1, MYL6P4, HNRNPA1P18,
PRELID3BP11, HSD3BP4, RP11-322E11.1, AC005229.7, AC079305.5, RP11-276H19.4, HMGN2P24, CTB-152G17.4, NPM1P28, FNTAP1, AC097713.5, RPS24P1, RP11-174E22.2, RP3-347M6.2, C9, RPL31P41, RP11-19J5.1, RP11-114F3.2, RPL35AP19, CTB-180A7.8, RPL23AP77, RP11-274M17.1, RP1-253B10.1, CTA-268H5.9, CTD-2530H12.5,
PIGPP3, RP11-925D8.1, ELOCP32, AC098592.6, CYB5AP4, HMGB3P19, BORCS8P1, COX6CP7, RP11-701B6.1, ARHGAP42P1, RP11-710E1.1, MRPS21P6, PRDX2P2, RPS3AP52, DUX4L16, EEF1A1P21, AC079776.4, RP1-13D10.5, RP13-225O21.5, TATDN2P1, RARRES2P11, UBL5P2, AC017078.1, NDUFB4P3, RP11-791G16.4,
TPT1P12, HMGN1P4, RP11-750I4.2, RP11-555H23.1, RP11-155G14.1, RPS4XP10, RP11-52B19.1, CBX3P4, RPS4XP15, AC013410.1, RP11-439A17.5, RP11-496H15.2, RPS24P18, NUTF2P3, PPIAP30, NDUFA3P6, RPS3AP35, RPS7P8, RP11-402P6.3, RP11-402P6.4, RPL19P18, MTND5P17, MORF4L1P5, RPL35P9, RP11-32P22.1,
RP11-93H12.3, RP11-65E22.2, RP11-172C16.4, WDR82P1, RPS18P1, CTD-2555K7.1, CCDC42, PTPN20CP, RP11-540B6.2, MFSD1P1, RP11-151H2.3, CTA-714B7.4, TFF1, RP5-837J1.1, RP13-580B18.1, RP11-29O6.2, NPM1P32, RP11-334E6.2, POLD2P1, RP11-30M20.1, KRT18P29, PHB1P11, RP11-641C17.4, RP13-235E23.1, RP11-708H21.1,
ATP1B3P1, RP11-10D7.5, CHCHD3P3, ATP5F1AP7, RP11-548N1.1, CTB-85P21.1, HNRNPA1P67, AC024082.3, CTBP2P4, RP11-471L13.3, EIF5P2, AP000721.4, RPL35P8, RP3-334F4.2, SLC45A2, SHISAL2B, AC125238.2, TPT1P2, RP11-271C24.3, COX6A1P3, RPL7L1P1, RP11-72B4.2, UBE2NL, RP11-382N13.1, MTND5P23,
RP11-335F8.2, GAPDHP28, RPS3AP53, CTD-2186M15.1, RP11-446E24.4, RPS17P2, DDX3P3, AC013399.3, HNRNPA3P10, NDUFB8P2, RP11-537E18.1, RP11-28P17.3, ELL3, UQCRC2P1, PPIAP28, RP11-229M1.2, LA16C-306E5.1, CCT7P1, HMGN2P25, RP11-15K19.2, YTHDF2P1, MAP2K4P1, HNRNPA1P61, GSTO3P, RPL21P111,
RPL23AP59, AKR1B1P7, GPR171, MORF4, GABRA4, USP17L6P, RPL35AP31, CTD-3107M8.2, EIF4A1P8, NPM1P52, RPL29P22, HTR3A, RP11-484D2.3, RP11-457M11.6, CTC-360G5.8, RP11-242D8.3, CTB-70D19.1, RNF138P1, TMEFF2, RP11-26H16.1, VPREB3, HNRNPA1P23, RP11-69L16.3, SUMO2P7, RP11-532L16.1,
RP11-278L15.6, AC093107.7, RPL23AP44, CBX1P2, RP11-422P24.9, CTD-2301A4.3, RP11-624D20.1, RP11-112N19.2, RP11-549A6.1, GAPDHP51, TPI1P3, RP11-274B21.13, MTND1P22, OPN1MW3, RP11-16E18.1, RPL18AP7, CRYBA1, NUDT10, GAPDHP59, ATP5F1AP1, RPL27AP8, GS1-309P15.4, RP11-709P2.1, RP11-459A10.1, AC015977.5,
AC092651.1, RP5-1118D24.2, RP11-57G10.1, KRT18P31, TPT1P7, SINHCAFP1, CALM2P1, VDAC1P11, CTD-2046J7.1, RP11-62E14.2, CCDC138, AL590762.6, RIMKLBP2, HNRNPA1P70, KRT8P43, RP11-173A6.2, RP11-266I3.1, MTND2P2, RPL21P67, AC012065.5, CAMKV, ADPRM, RP11-429P3.2, RP11-306I1.1, SAAL1,
TLE1P1, MYL6P1, RPL22P11, RP11-334L9.1, POLR1E, CTA-242H14.1, NUTF2P2, ST13P10, RP11-195F19.29, HINT1P1, FAM78B, TIMM17BP1, RPS27AP3, RPS23P1, RPL7P60, NPM1P30, NTNG2, CTC-398G3.2, RP11-307I14.2, OR11A1, NOXO1, ASLP1, RP11-395C3.1, RP11-543B16.2, AC083899.3,
SCN1A, RP11-690D19.1, PPIAP14, RP11-90O23.1, RP11-462L8.2, H3P12, WASH4P, F8A2, GAPDHP25, RPL31P1, NPM1P23, HMGB1P30, WDR53, RPL17P19, RP11-248J23.5, IL20RA, EIF4A1P6, RPS7P3, RPL7AP71, TADA1, ST13P11, RPL3P9, PSAT1P1, RPS26P56, AC104308.2
